Organism: Macaca mulatta
Source: Gene Ontology annotations
Aspect: biological process
Evidence codes: IBA biological aspect of ancestor; IEA electronic annotation

Genes annotated directly (1):
- ARL6IP5 (ADP ribosylation factor like GTPase 6 interacting protein 5): involved in, IBA

Genes annotated directly: involved in, IEA (6):
- UBQLN1 (ubiquilin 1)
- UBQLN2 (ubiquilin 2)
- STXBP3 (syntaxin binding protein 3)
- ANXA1 (annexin A1)
- LEP (leptin)
- ANXA2 (annexin A2)

Further genes annotated to more specific terms (208):
KCNE3, ADIPOQ, IRS1, CRY2, LYPLA1, RHBDF2, F2R, APPL1, CTNND1, APOA2, FRMD4A, PRKCB, CCR2, UFM1, PCSK9, CD200, NEUROG1, HAMP, NECAB2, NR1H3, APPL2, FFAR4, GRB10, APOE, PDE1C,
ARHGAP1, SDCBP, STK39, SIRT4, PICALM, WNK2, FAM3D, ERBB3, PACSIN3, CCN3, GNAI1, ITGAV, ADRA2B, PIP4P2, RAB7A, HTR1B, KCNK9, UBAC2, SLC30A1, ISCU, OSR1, CASQ2, CLDN3, GNAQ, ARHGAP8,
LYPLAL1, IRS2, ANKRD27, APOC1A, EPO, DRD3, GJA1, UBE2J1, YOD1, ACTN2, LRSAM1, AKT1, RACK1, SNX12, INSIG1, VAMP8, CD300A, ANKRD13D, PARK7, AKT2, GNAO1, GPM6B, INPP5K, NR1H2, NOS1,
RAP1A, DPH3, RAB23, ANKRD13A, LILRB1, NOTCH1, LGALS3, B2M, DRD2, MMP9, OAZ2, RAB11FIP3, RHBDF1, LRPAP1, GABRE, DDX39A, OPRM1, A0A5F7Z9Q7, FAM76B, INS, PKDCC, KCNE5, WNK1, MDFIC, OAZ1,
CD74, SNCA, WWP2, CRHBP, UNC119, CD36, PROM2, PEA15, ENPP1, FERMT1, F7H478, SESTD1, VPS4B, KCNH2, SRRM3, RAB11FIP1, CRYAA, CSK, MCUB, ERLEC1, PRKN, PRRT2, RAB11FIP5, BARD1, DRD4,
ADRA2C, PTGER3, TFF2, PID1, TIFAB, ADTRP, CRYAB, ADRA2A, UCP2, PTK2B, CBARP, MAPK3, NOC4L, CALM3, WNK3, COMMD1, APOD, EGF, ATP9A, APOC1, IL1RAPL1, YWHAE, ARFIP1, SVIP, SNX3,
SNX33, UBE2G2, SHH, CRY1, SCT, SPI1, STX1B, DERL3, SPINLW1, INHBB, SYT11, NUP153, CHP1, NEDD4L, A0A5F8AN00, CERS1, NPY2R, ANKRD13B, FKBP1B, DERL2, DYSF, KLF7, RSAD2, ABHD17A, OAZ3,
MAMU-F, RAB33B, SP100, NEDD4, SFRP4, FIS1, NCKAP1L, REST, TNFRSF1A, HMGCR, NEU3, PNKD, VAMP3, SYT4, EPHA3, YWHAB, THBS1, GNAZ, SERGEF, RANGAP1, RAP1B, CD84, OS9, GGCX, NRG1,
ITGB3, CHGA, TPR, WDR54, NFKBIA, KCNB1, WNK4, NPVF

GO term: negative regulation of transport
Any process that stops, prevents, or reduces the frequency, rate or extent of the directed movement of substances (such as macromolecules, small molecules, ions) into, out of or within a cell, or between cells, by means of some agent such as a transporter or pore.
Identifier: GO:0051051
Synonyms: down regulation of transport; down-regulation of transport; downregulation of transport
Parent terms: is a negative regulation of biological process; is a regulation of transport
Regulates: negatively regulates transport
Child terms with annotated genes: negative regulation of vesicle fusion (3); negative regulation of nucleobase-containing compound transport (3); negative regulation of lipid transport (20); negative regulation of intracellular transport (27); negative regulation of organic acid transport (6); negative regulation of transmembrane transport (41); negative regulation of monoatomic ion transport (37); negative regulation of endocytosis (34); negative regulation of secretion (86); negative regulation of protein transport (64); negative regulation of neurotransmitter transport (6); negative regulation of norepinephrine uptake (1); negative regulation of amine transport (7); negative regulation of synaptic vesicle recycling (1); negative regulation of intralumenal vesicle formation (1); negative regulation of sodium-dependent phosphate transport (1)
